Gene list: IGF2BP2
Species: Homo sapiens
Database: Harmonizome dataset NURSA Protein-Protein Interactions
Description: insulin-like growth factor 2 mRNA binding protein 2. This gene encodes a member of the IGF-II mRNA-binding protein (IMP) family. The protein encoded by this gene contains four KH domains and two RRM domains. It functions by binding to the 5' UTR of the insulin-like growth factor 2 (IGF2) mRNA and regulating IGF2 translation. Alternative promoter usage and alternate splicing result in multiple variants encoding different isoforms. [provided by RefSeq, May 2014] (NCBI Entrez Gene Database, 10644)
Link: http://www.ncbi.nlm.nih.gov/gene/10644
Set type: interacting protein
Association: protein-protein associations by co-occurrence of proteins in complexes recovered using IP-MS
Measurement: protein complex by immuno-precipitation followed by mass spectrometry

Genes (2):
- IPO11 (importin 11)
- FLG (filaggrin)
